Organism: Rattus norvegicus
Source: DrugCentral

Targets (4):
- Ptger3 (prostaglandin E receptor 3): agonist; pEC50 9.39; gpcr
- Ptger2 (prostaglandin E receptor 2): pIC50 8.28; gpcr
- Ptger4 (prostaglandin E receptor 4): pIC50 8.68; gpcr
- Ptger1 (prostaglandin E receptor 1): agonist; pKi 7.7; gpcr

Compound: dinoprostone
